Compound: GW515532X
Species: Homo sapiens
Database: Probes & Drugs

Targets (4):
- MAPKAPK2 (MAPK activated protein kinase 2): inhibitor; biochemical pActivity 5.85
- CSNK1D (casein kinase 1 delta): inhibitor; biochemical pActivity 5.72
- PKN3 (protein kinase N3): inhibitor; biochemical pActivity 6.18
- CDK13 (cyclin dependent kinase 13): inhibitor; biochemical pActivity 5.74
